# DLX1 (distal-less homeobox 1)

Organism: Homo sapiens
Source: ChEA3, Enrichr query co-occurrence library
Content: the 300 genes that most often appear with the factor in gene lists submitted for enrichment analysis

Co-occurring genes (298):
DLX2, EGR1, BHLHE40, LHX2, AURKB, PXDN, DLX5, GAD1, NCOA3, LPAR1, NR4A2, ID3, FOS, FST, MEIS2, THBS1, CACNA1A, DPYSL2, LRIG1, NR2F2, IGFBP5, NR2F1, ID1, SOX9, EGR2,
LEF1, NFIA, EGR3, CCN2, CDKN1A, LHX6, JUN, SOX11, CHD6, ZIC2, FOXC1, ID2, CYP1B1, NELL2, ID4, DDIT4, CELSR1, CADPS2, PLPPR3, MRTFA, FOXD1, VCAN, MLF2, PAX6, BCL11A,
ADM, PTGS2, BDNF, NPPC, DUSP6, TWIST1, DLX6, SIX1, PCDHB16, TGFB2, SERPINB8, SATB2, DLEC1, NFIB, SFRP1, SOX4, ADAMTS1, CCN1, IGFBP3, JUNB, NFIX, SGK1, TUBB3, GDF15, FOXG1,
DUSP4, ZIC1, NPTX2, ALDH1A3, SHOX2, NPRL3, NEFL, HOOK1, PXMP2, ETV5, MAFB, DDR2, BCL11B, MSX1, PRSS23, ONECUT2, TNC, PENK, SPOCK1, DUSP5, CAMK2N1, TIMP3, ENC1, HHAT, PRRX1,
HEY1, NPTX1, PITX2, KCNMA1, IRX3, RRM2, HOOK2, GATA3, GJA1, HMGA2, OSER1, PCDH8, EPAS1, EBF1, EMX2, PMEPA1, MKI67, SERPINE2, SLC7A11, KLF4, WNT5A, GPNMB, RND3, NREP, ANK1,
LGALSL, NRN1, FHL2, CDCA7, PDGFRA, VGF, SP8, CDH11, NRP1, TGFBI, PLXNA1, SOX2, CXXC1, CCND2, SOCS2, PTP4A3, BMP7, PGF, TFAP2A, GAD2, TBX2, LYPD1, EMP1, CTHRC1, SNAI2,
DKK1, HEY2, EFHD1, SERTAD4, FOSB, ZBTB16, POLR2D, SCG2, SYT1, ATF3, CCND1, CADM1, EOMES, OTX1, PCDH9, IGFBP2, FN1, NPNT, MEIS1, RARB, ZFHX3, NDRG1, SEMA3C, COL12A1, PHLDA1,
MEF2C, MYC, GREM1, SLIT2, MN1, MGP, NUAK1, MECOM, EBF3, BCL6, DUSP12, POU3F2, NRCAM, EPHA4, TBX15, CEBPD, CXCL12, FGFR1, CITED2, NIBAN1, TINAGL1, FJX1, LOXL2, THRB, GATD3,
DNER, SMIM29, FGFR3, TAC1, SMAD3, ETV1, RUNX1, KIF26B, PRNP, TXNIP, INHBA, PAEP, NCALD, RGS4, COL5A1, CRABP1, ISL1, PRICKLE1, CXCR4, MICAL2, AKAP12, OLFM1, HOPX, SOX5, SYTL2,
PITX1, ENPP2, IER3, SLIT1, SHISA2, GBX2, SPRY1, FOXA1, CRYM, FABP7, DPYSL3, SNAP25, RELN, CPAMD8, SMAD6, NR4A1, KCNQ5, PLXNA2, HSPB8, CAV1, HOXA5, PTHLH, NRXN3, EN1, DCLK1,
CNTNAP2, EGLN3, DLK1, METAP2, VSIG2, LMO7, BAMBI, SULF1, MGLL, EFEMP1, CALB2, TIAM1, TBR1, PRDM8, IGF2, RAB27B, FANCA, VIM, EFNB2, SYNPO, KITLG, LGALS12, KLF6, FOXQ1, SPRY4,
GATA2, FBXO32, CNTN1, COL4A1, ALDH1A2, MOXD1, ARID5B, AFF3, SYT17, RAP1GAP2, ZFHX4, CXCL10, ANK3, GNG4, ALCAM, SOX8, FZD9, BMP4, SLC1A3, COL2A1, RUNX2, BHLHE22, GPRC5B
